Organism: Mus musculus
Source: Alliance of Genome Resources curated wild-type expression
Aspect: anatomical structure

Genes expressed here (374):
- Abca8b (ATP-binding cassette, sub-family A member 8b): (TS28, knock-in reporter) PMID:24194600
- Ace: (TS28, knock-in reporter) PMID:24194600
- Ackr4: (TS28, RT-PCR)
- Acsl5: (TS28, knock-in reporter) PMID:24194600
- Actg1 (actin, gamma, cytoplasmic 1): (TS28, knock-in reporter) PMID:24194600
- Acvr1: (TS28, knock-in reporter) PMID:24194600
- Acvrl1: (TS28, RT-PCR)
- Adam21 (a disintegrin and metallopeptidase domain 21): (TS28, RT-PCR)
- Adamts15 (ADAM metallopeptidase with thrombospondin type 1 motif 15): (TS28, knock-in reporter) PMID:24194600
- Adamts18 (ADAM metallopeptidase with thrombospondin type 1 motif 18): (TS28, RT-PCR) PMID:27638769
- Adamts4: (TS28, RT-PCR)
- Adamts5: (TS28, RT-PCR)
- Adcy3: (TS28, RT-PCR)
- Adcy4: (TS28, RT-PCR)
- Adcy6: (TS28, knock-in reporter) PMID:24194600
- Adcy7: (TS28, RT-PCR)
- Adcyap1r1: (TS28, knock-in reporter) PMID:24194600
- Adgre5: (TS28, RT-PCR)
- Adipor1: (TS28, RT-PCR)
- Adipor2 (adiponectin receptor 2): (TS28, RT-PCR)
- Afap1l2: (TS28, knock-in reporter) PMID:24194600
- Aldh1a1 (aldehyde dehydrogenase family 1, subfamily A1): (TS28, RNA in situ) PMID:11744377
- Ang (angiogenin, ribonuclease, RNase A family, 5): (TS28, knock-in reporter) PMID:24194600
- Ankfy1: (TS28, knock-in reporter) PMID:24194600
- Antkmt: (TS28, knock-in reporter) PMID:24194600
- Ap4e1: (TS28, knock-in reporter) PMID:24194600
- Apbb2: (TS28, knock-in reporter) PMID:24194600
- Apln: (TS28, knock-in reporter) PMID:24194600
- Aplnr: (TS28, knock-in reporter) PMID:24194600
- Arap1: (TS28, knock-in reporter) PMID:24194600
- Arhgef12: (TS28, knock-in reporter) PMID:24194600
- Arhgef15: (TS28, knock-in reporter) PMID:24194600
- Arih2: (TS28, knock-in reporter) PMID:24194600
- Atf2: (TS28, knock-in reporter) PMID:24194600
- Atf6b: (TS28, knock-in reporter) PMID:24194600
- Atp13a2: (TS28, knock-in reporter) PMID:24194600
- Atp2b1: (TS28, knock-in reporter) PMID:24194600
- Atp6v0a4: (TS28, knock-in reporter) PMID:24194600
- Atp8a1: (TS28, RT-PCR)
- Atrn (attractin): (TS28, knock-in reporter) PMID:24194600
- Avpr1a: (TS28, RT-PCR)
- Avpr1b: (TS28, RT-PCR)
- Axl: (TS28, knock-in reporter); (TS28, RT-PCR)
- B3galnt1: (TS28, RT-PCR)
- B3galt2: (TS28, knock-in reporter); (TS28, RT-PCR)
- B3galt5: (TS28, RT-PCR)
- Bacc1: (TS28, knock-in reporter) PMID:24194600
- Baiap2: (TS28, knock-in reporter) PMID:24194600
- Barx1: (TS28, RT-PCR) PMID:23532528
- Barx2 (BarH-like homeobox 2): (TS28, RT-PCR) PMID:23532528
- Bcs1l: (TS28, knock-in reporter) PMID:24194600
- Bmi1: (TS28, knock-in reporter) PMID:24194600
- Btbd1: (TS28, knock-in reporter) PMID:24194600
- Btbd3: (TS28, knock-in reporter) PMID:24194600
- Cacna1c: (TS28, RT-PCR)
- Cacnb2: (TS28, knock-in reporter) PMID:24194600
- Cacng4: (TS28, knock-in reporter)
- Cacybp: (TS28, knock-in reporter) PMID:24194600
- Calcr: (TS28, RT-PCR)
- Camta2: (TS28, knock-in reporter) PMID:24194600
- Capn5: (TS28, RT-PCR)
- Capn7 (calpain 7): (TS28, RT-PCR)
- Casc3: (TS28, knock-in reporter) PMID:24194600
- Caskin2 (CASK-interacting protein 2): (TS28, knock-in reporter) PMID:24194600
- Casp12: (TS28, RT-PCR)
- Casp4: (TS28, knock-in reporter) PMID:24194600
- Castor1: (TS28, knock-in reporter) PMID:24194600
- Ccdc33: (TS28, knock-in reporter) PMID:24194600
- Cck (cholecystokinin): (TS28, RT-PCR); (TS28, knock-in reporter) PMID:24194600
- Ccl9: (TS28, knock-in reporter) PMID:24194600
- Cd248: (TS28, knock-in reporter) PMID:24194600
- Cdan1: (TS28, knock-in reporter) PMID:24194600
- Cdk6: (TS28, knock-in reporter) PMID:24194600
- Cdk9: (TS28, knock-in reporter) PMID:24194600
- Cdkn1a: (TS28, knock-in reporter) PMID:24194600
- Celsr2: (TS28, RT-PCR)
- Cfap68: (TS28, knock-in reporter) PMID:24194600
- Chdh: (TS28, knock-in reporter) PMID:24194600
- Chrac1: (TS28, knock-in reporter) PMID:24194600
- Chrna2: (TS28, RT-PCR)
- Chst3: (TS28, RT-PCR)
- Cilk1 (ciliogenesis associated kinase 1): (TS28, knock-in reporter) PMID:24194600
- Clca2: (TS28, RT-PCR)
- Clrn1: (TS28, knock-in reporter) PMID:24194600
- Clspn: (TS28, knock-in reporter) PMID:24194600
- Col6a2: (TS28, knock-in reporter) PMID:24194600
- Cops7a: (TS28, knock-in reporter) PMID:24194600
- Cox15: (TS28, knock-in reporter) PMID:24194600
- Crbn: (TS28, knock-in reporter) PMID:24194600
- Ctdspl: (TS28, knock-in reporter) PMID:24194600
- Ctsc: (TS28, RT-PCR)
- Cul4a: (TS28, knock-in reporter) PMID:24194600
- Cul5: (TS28, knock-in reporter) PMID:24194600
- Cxcl12: (TS28, knock-in reporter) PMID:24194600
- Cxcr3 (C-X-C motif chemokine receptor 3): (TS28, RT-PCR)
- Cyren: (TS28, knock-in reporter) PMID:24194600
- D1Pas1: (TS28, knock-in reporter) PMID:24194600
- Dbn1: (TS28, knock-in reporter) PMID:24194600
- Dct: (TS27, RNA in situ) PMID:7619726; (TS26, RNA in situ) PMID:1280558
- Dctn2: (TS28, knock-in reporter) PMID:24194600
- Ddit3: (TS28, knock-in reporter) PMID:24194600
- Ddrgk1: (TS28, knock-in reporter) PMID:24194600
- Ddt: (TS28, knock-in reporter) PMID:24194600
- Dgat2l6: (TS28, knock-in reporter) PMID:24194600
- Dgkq: (TS28, knock-in reporter) PMID:24194600
- Dlg5: (TS28, knock-in reporter) PMID:24194600
- Dnase1l2: (TS28, knock-in reporter) PMID:24194600
- Dpm3: (TS28, knock-in reporter) PMID:24194600
- Dram2: (TS28, knock-in reporter) PMID:24194600
- Eci2: (TS28, knock-in reporter) PMID:24194600
- Edn2: (TS28, knock-in reporter) PMID:24194600
- Efemp1: (TS28, knock-in reporter) PMID:24194600
- Efemp2 (epidermal growth factor-containing fibulin-like extracellular matrix protein 2): (TS28, RT-PCR); (TS28, knock-in reporter)
- Eif2b4: (TS28, knock-in reporter) PMID:24194600
- Elf3 (E74-like factor 3): (TS28, knock-in reporter) PMID:24194600
- Epha5: (TS25, RNA in situ) PMID:9221918
- Epn3: (TS28, knock-in reporter) PMID:24194600
- Eps8l1 (EPS8 signaling adaptor L1): (TS28, knock-in reporter) PMID:24194600
- Erap1: (TS28, RT-PCR)
- Erf: (TS28, knock-in reporter) PMID:24194600
- Esrrg: (TS28, RT-PCR)
- Evi2b: (TS28, knock-in reporter) PMID:24194600
- F13a1: (TS28, knock-in reporter) PMID:24194600
- Fads1: (TS28, knock-in reporter) PMID:24194600
- Fam20c: (TS28, knock-in reporter) PMID:24194600
- Fgf10: (TS28, RT-PCR) PMID:38921483
- Fgf7: (TS28, RT-PCR) PMID:38921483
- Fgfr2 (fibroblast growth factor receptor 2): (TS26, RNA in situ) PMID:38921483
- Fjx1: (TS28, knock-in reporter) PMID:24194600
- Fkbp5: (TS28, knock-in reporter) PMID:24194600
- Fkbpl: (TS28, knock-in reporter) PMID:24194600
- Flii: (TS28, knock-in reporter) PMID:24194600
- Fnta: (TS28, knock-in reporter) PMID:24194600
- Fth1: (TS28, knock-in reporter) PMID:24194600
- Fzd1: (TS28, RT-PCR)
- Fzd10 (frizzled class receptor 10): (TS28, RT-PCR)
- Fzd2: (TS28, knock-in reporter) PMID:24194600
- Fzd4: (TS28, knock-in reporter) PMID:24194600
- Fzd5: (TS28, knock-in reporter) PMID:24194600
- Fzd6: (TS28, RT-PCR)
- Fzd8 (frizzled class receptor 8): (TS28, RT-PCR)
- Gabbr1: (TS28, knock-in reporter)
- Gabra3: (TS28, RT-PCR)
- Gabra4 (gamma-aminobutyric acid type A receptor subunit alpha 4): (TS28, RT-PCR)
- Gabrp: (TS28, RT-PCR)
- Gabrq: (TS28, RT-PCR)
- Gal: (TS28, knock-in reporter) PMID:24194600
- Galp (galanin-like peptide): (TS28, knock-in reporter) PMID:24194600
- Gjc1 (gap junction protein, gamma 1): (TS28, knock-in reporter) PMID:24194600
- Gnpda2: (TS28, knock-in reporter) PMID:24194600
- Golga7: (TS28, knock-in reporter) PMID:24194600
- Gpr151: (TS28, RT-PCR)
- Gpr19: (TS28, RT-PCR); (TS28, knock-in reporter)
- Gpr20: (TS28, knock-in reporter) PMID:24194600
- Gpr37: (TS28, RT-PCR)
- Gpt: (TS28, knock-in reporter) PMID:24194600
- Gpx1: (TS28, knock-in reporter) PMID:24194600
- Grik5: (TS28, knock-in reporter); (TS28, RT-PCR)
- Grk5: (TS28, RT-PCR); (TS28, knock-in reporter) PMID:24194600
- Grm3: (TS28, RT-PCR)
- Gsk3b: (TS28, RT-PCR)
- Hacl1: (TS28, knock-in reporter) PMID:24194600
- Hbb-bh2: (TS28, knock-in reporter) PMID:24194600
- Hbq1a: (TS28, knock-in reporter) PMID:24194600
- Hddc3: (TS28, knock-in reporter) PMID:24194600
- Herpud2: (TS28, knock-in reporter) PMID:24194600
- Higd2a: (TS28, knock-in reporter) PMID:24194600
- Hip1r: (TS25, RNA in situ) PMID:24712472
- Htr2b: (TS28, RT-PCR)
- Htr7: (TS28, RT-PCR)
- Ifng: (TS28, knock-in reporter) PMID:24194600
- Ikzf3: (TS28, knock-in reporter) PMID:24194600
- Ikzf5: (TS28, knock-in reporter) PMID:24194600
- Il20: (TS28, knock-in reporter) PMID:24194600
- Il33: (TS28, knock-in reporter) PMID:24194600
- Il6ra: (TS28, knock-in reporter) PMID:24194600
- Ilrun: (TS28, knock-in reporter) PMID:24194600
- Inf2: (TS28, knock-in reporter) PMID:24194600
- Ino80b: (TS28, knock-in reporter) PMID:24194600
- Inpp5e: (TS28, knock-in reporter) PMID:24194600
- Ippk (inositol 1,3,4,5,6-pentakisphosphate 2-kinase): (TS28, knock-in reporter) PMID:24194600
- Izumo1r: (TS28, knock-in reporter) PMID:24194600
- Kcna1: (TS28, knock-in reporter) PMID:24194600
- Kif2c: (TS28, knock-in reporter) PMID:24194600
- Klf9: (TS28, knock-in reporter) PMID:24194600
- Krit1: (TS28, knock-in reporter) PMID:24194600
- Krt14: (TS28, knock-in reporter) PMID:24194600
- Krt5 (keratin 5): (TS28, knock-in reporter) PMID:24194600
- Lama4: (TS28, knock-in reporter) PMID:24194600
- Lamtor1: (TS28, knock-in reporter) PMID:24194600
- Lats2: (TS28, RT-PCR)
- Lgi4: (TS28, knock-in reporter) PMID:24194600
- Lmbr1: (TS28, RT-PCR)
- Lmbr1l: (TS28, RT-PCR)
- Lpp: (TS28, knock-in reporter) PMID:24194600
- Lrrc8a: (TS28, knock-in reporter) PMID:24194600
- Lum (lumican): (TS28, knock-in reporter) PMID:24194600
- Mapkapk2 (MAP kinase-activated protein kinase 2): (TS28, RT-PCR)
- Marchf3: (TS28, knock-in reporter) PMID:24194600
- Mat2a: (TS28, knock-in reporter) PMID:24194600
- Mbd6: (TS28, knock-in reporter) PMID:24194600
- Med28 (mediator complex subunit 28): (TS28, knock-in reporter) PMID:24194600
- Meis3: (TS28, knock-in reporter) PMID:24194600
- Mettl28 (methyltransferase like 28): (TS28, knock-in reporter) PMID:24194600
- Mfsd2a: (TS28, knock-in reporter) PMID:24194600
- Micos13 (mitochondrial contact site and cristae organizing system subunit 13): (TS28, knock-in reporter) PMID:24194600
- Mid1ip1: (TS28, knock-in reporter) PMID:24194600
- Mims2: (TS28, knock-in reporter) PMID:24194600
- Mki67: (TS26, immunohistochemistry) PMID:38921483
- Mmp16: (TS28, RT-PCR)
- Mmp17: (TS28, knock-in reporter); (TS28, RT-PCR)
- Mpzl1: (TS28, knock-in reporter) PMID:24194600
- Mrpl47: (TS28, knock-in reporter) PMID:24194600
- Mtmr1: (TS28, RT-PCR)
- Mtmr2: (TS28, RT-PCR)
- Mtnr1b: (TS28, knock-in reporter) PMID:24194600
- N4bp3: (TS28, knock-in reporter) PMID:24194600
- Naip1: (TS28, RT-PCR)
- Nampt (nicotinamide phosphoribosyltransferase): (TS28, knock-in reporter) PMID:24194600
- Ncoa1: (TS28, knock-in reporter) PMID:24194600
- Ncoa5: (TS28, knock-in reporter) PMID:24194600
- Neat1: (TS28, RNA in situ) PMID:21444682
- Nfil3: (TS28, knock-in reporter) PMID:24194600
- Nhsl1: (TS28, knock-in reporter) PMID:24194600
- Nin: (TS28, knock-in reporter) PMID:24194600
- Nmral1: (TS28, knock-in reporter) PMID:24194600
- Notch3: (TS28, knock-in reporter) PMID:24194600
- Npsr1: (TS28, knock-in reporter) PMID:24194600
- Nr1h3: (TS28, knock-in reporter) PMID:24194600
- Nub1: (TS28, knock-in reporter) PMID:24194600
- Nudt14: (TS28, knock-in reporter) PMID:24194600
- Nudt19: (TS28, knock-in reporter) PMID:24194600
- Nxn: (TS28, knock-in reporter) PMID:24194600
- Osr2: (TS27, RNA in situ) PMID:23872338
- Oxtr: (TS28, knock-in reporter) PMID:24194600
- P4hb (prolyl 4-hydroxylase, beta polypeptide): (TS28, knock-in reporter) PMID:24194600
- Padi2: (TS28, knock-in reporter) PMID:24194600
- Panx1: (TS28, knock-in reporter) PMID:24194600
- Pax6: (TS28, RT-PCR) PMID:23532528
- Pccb: (TS28, knock-in reporter) PMID:24194600
- Pcgf2: (TS28, knock-in reporter) PMID:24194600
- Pde1b: (TS28, RT-PCR)
- Pdk4: (TS28, knock-in reporter) PMID:24194600
- Penk: (TS28, knock-in reporter) PMID:24194600
- Phc3: (TS28, knock-in reporter) PMID:24194600
- Phpt1: (TS28, knock-in reporter) PMID:24194600
- Phtf1: (TS28, knock-in reporter) PMID:24194600
- Pi4ka: (TS28, knock-in reporter) PMID:24194600
- Plcb4: (TS28, knock-in reporter) PMID:24194600
- Plekha8: (TS28, knock-in reporter) PMID:24194600
- Plin4: (TS28, knock-in reporter) PMID:24194600
- Plpp6: (TS28, knock-in reporter) PMID:24194600
- Ppm1f: (TS28, RT-PCR)
- Ppm1g: (TS28, RT-PCR)
- Ppp4r2: (TS28, knock-in reporter) PMID:24194600
- Prelp: (TS28, knock-in reporter) PMID:24194600
- Prkab1: (TS28, knock-in reporter) PMID:24194600
- Prpf18: (TS28, knock-in reporter) PMID:24194600
- Prr15l: (TS28, knock-in reporter) PMID:24194600
- Prss12: (TS28, RT-PCR)
- Prune1: (TS28, knock-in reporter) PMID:24194600
- Psap: (TS28, RNA in situ) PMID:7992842
- Psen1: (TS28, knock-in reporter) PMID:24194600
- Psme1: (TS28, knock-in reporter) PMID:24194600
- Psmf1: (TS28, knock-in reporter) PMID:24194600
- Ptch2 (patched 2): (TS28, RT-PCR)
- Ptger1: (TS28, RT-PCR)
- Ptma: (TS28, knock-in reporter) PMID:24194600
- Ptpn14: (TS28, knock-in reporter) PMID:24194600
- Ptpro (protein tyrosine phosphatase receptor type O): (TS28, RT-PCR)
- Ptprs: (TS28, knock-in reporter) PMID:24194600
- Pum2: (TS28, knock-in reporter) PMID:24194600
- Pygo2: (TS28, knock-in reporter) PMID:24194600
- R3hdm1 (R3H domain containing 1): (TS28, knock-in reporter) PMID:24194600
- Rabl2: (TS28, knock-in reporter) PMID:24194600
- Rabl6: (TS28, knock-in reporter) PMID:24194600
- Ranbp2: (TS28, knock-in reporter) PMID:24194600
- Rara: (TS25, RNA in situ) PMID:9240560
- Rarg: (TS25, RNA in situ) PMID:9240560
- Rasd1: (TS28, knock-in reporter) PMID:24194600
- Rbp4: (TS28, knock-in reporter) PMID:24194600
- Recql4: (TS28, knock-in reporter) PMID:24194600
- Retsat: (TS28, knock-in reporter) PMID:24194600
- Rgs2: (TS28, RT-PCR)
- Rgs4 (regulator of G-protein signaling 4): (TS28, RT-PCR)
- Rgs5: (TS28, RT-PCR)
- Riok2: (TS28, knock-in reporter) PMID:24194600
- Rln1: (TS28, knock-in reporter) PMID:24194600
- Rln3: (TS28, knock-in reporter) PMID:24194600
- Rmp64: (TS28, knock-in reporter) PMID:24194600
- Rnf10: (TS28, knock-in reporter) PMID:24194600
- Rnf121: (TS28, knock-in reporter) PMID:24194600
- Rnf31: (TS28, knock-in reporter) PMID:24194600
- Rp9: (TS28, knock-in reporter) PMID:24194600
- Rpl21: (TS25, RNA in situ) PMID:20043235
- Rufy3: (TS28, knock-in reporter) PMID:24194600
- Runx1: (TS28, RT-PCR) PMID:23532528
- Runx2: (TS28, RT-PCR) PMID:23532528
- Runx3: (TS28, RT-PCR) PMID:23532528
- S1pr4: (TS28, RT-PCR)
- Sacm1l: (TS28, knock-in reporter) PMID:24194600
- Scn11a: (TS28, RT-PCR)
- Scn9a: (TS28, RT-PCR)
- Sema5a: (TS28, RT-PCR)
- Sema6c: (TS28, RT-PCR)
- Septin5: (TS28, knock-in reporter) PMID:24194600
- Sgpl1: (TS28, knock-in reporter) PMID:24194600
- Sik1: (TS28, knock-in reporter) PMID:24194600
- Slc18a1 (solute carrier family 18 (vesicular monoamine), member 1): (TS28, RT-PCR)
- Slc25a25: (TS28, knock-in reporter) PMID:24194600
- Slc25a3: (TS28, knock-in reporter) PMID:24194600
- Slc2a2: (TS28, knock-in reporter) PMID:24194600
- Slc35g1: (TS28, knock-in reporter) PMID:24194600
- Slc39a7: (TS28, knock-in reporter) PMID:24194600
- Slc47a2: (TS28, knock-in reporter) PMID:24194600
- Slc6a9: (TS28, RT-PCR)
- Slc7a8: (TS28, RT-PCR)
- Slc9a6: (TS28, RT-PCR)
- Smarcd2: (TS28, knock-in reporter) PMID:24194600
- Smim8: (TS28, knock-in reporter) PMID:24194600
- Snai2: (TS28, knock-in reporter) PMID:24194600
- Snx27: (TS28, knock-in reporter) PMID:24194600
- Sorl1: (TS27, RNA in situ) PMID:9510025
- Sostdc1: (TS28, knock-in reporter) PMID:24194600
- Spast: (TS28, knock-in reporter) PMID:24194600
- Spef1: (TS28, knock-in reporter) PMID:24194600
- Ssbp2: (TS28, knock-in reporter) PMID:24194600
- Sst: (TS28, knock-in reporter) PMID:24194600
- Sstr1: (TS28, RT-PCR)
- Stra6l: (TS28, knock-in reporter) PMID:24194600
- Strn4: (TS28, knock-in reporter) PMID:24194600
- Sugt1: (TS28, knock-in reporter) PMID:24194600
- Sulf1: (TS28, RNA in situ) PMID:17593974
- Sumf1: (TS28, knock-in reporter) PMID:24194600
- Sumo1: (TS28, knock-in reporter) PMID:24194600
- Synm: (TS28, knock-in reporter) PMID:24194600
- Taf8: (TS28, knock-in reporter) PMID:24194600
- Tent4a: (TS28, knock-in reporter) PMID:24194600
- Tgfbr1: (TS28, RT-PCR)
- Tgm3: (TS28, knock-in reporter) PMID:24194600
- Thbd: (TS28, knock-in reporter) PMID:24194600
- Thbs1 (thrombospondin 1): (TS28, knock-in reporter) PMID:24194600
- Thbs4: (TS28, RT-PCR)
- Tmed10: (TS28, knock-in reporter) PMID:24194600
- Tmem106b: (TS28, knock-in reporter) PMID:24194600
- Tmem119: (TS28, knock-in reporter) PMID:24194600
- Tmem184b: (TS28, knock-in reporter) PMID:24194600
- Tmem97 (transmembrane protein 97): (TS28, knock-in reporter) PMID:24194600
- Tmprss13 (transmembrane protease, serine 13): (TS28, RT-PCR)
- Tmtc4: (TS28, knock-in reporter) PMID:24194600
- Tmub2: (TS28, knock-in reporter) PMID:24194600
- Tomm6: (TS28, knock-in reporter) PMID:24194600
- Tpp1: (TS28, RT-PCR)
- Trappc2: (TS28, knock-in reporter) PMID:24194600
- Trpc5: (TS28, knock-in reporter) PMID:24194600
- Trpc6: (TS28, knock-in reporter) PMID:24194600
- Tyms: (TS28, knock-in reporter) PMID:24194600
- Ube2e2: (TS28, knock-in reporter) PMID:24194600
- Ube2g1: (TS28, knock-in reporter) PMID:24194600
- Ube2j1: (TS28, knock-in reporter) PMID:24194600
- Ube3c: (TS28, knock-in reporter) PMID:24194600
- Ubr2: (TS28, knock-in reporter) PMID:24194600
- Ubxn2a: (TS28, knock-in reporter) PMID:24194600
- Unc13b (unc-13 homolog B): (TS28, knock-in reporter) PMID:24194600
- Uts2: (TS28, knock-in reporter) PMID:24194600
- Vps39: (TS28, knock-in reporter) PMID:24194600
- Vti1a: (TS28, knock-in reporter) PMID:24194600
- Vwa1: (TS28, knock-in reporter) PMID:24194600
- Wnt5b: (TS28, knock-in reporter) PMID:24194600
- Wtip: (TS28, knock-in reporter) PMID:24194600
- Ypel3: (TS28, knock-in reporter) PMID:24194600
- Zbed4: (TS28, knock-in reporter) PMID:24194600
- Zhx3: (TS28, knock-in reporter) PMID:24194600
- Zzef1: (TS28, knock-in reporter) PMID:24194600

Structure: Harderian gland
Identifier: EMAPA:19153
Parent terms: is a eye gland
